# Levosalbutamol

Organism: Homo sapiens
Source: DSigDB
Evidence: PubChem bioassay activity

Targets (1):
- TSHR (thyroid stimulating hormone receptor): Potency 0.5012 uM
